Golgi to lysosome transport
Caenorhabditis elegans, Gene Ontology annotations

The directed movement of substances from the Golgi to lysosomes.

Identifier: GO:0090160
Parent terms: is a Golgi to vacuole transport; is a lysosomal transport; is a cytosolic transport
Aspect: biological process
Evidence codes: IBA biological aspect of ancestor

Genes annotated directly (3):
- cln-3.1 (Battenin): involved in, IBA
- cln-3.2 (Battenin): involved in, IBA
- ril-2 (RNAi-Induced Longevity): involved in, IBA
